type 3 melanocortin receptor binding
Macaca mulatta, Gene Ontology annotations

Binding to a type 3 melanocortin receptor.

Identifier: GO:0031781
Parent terms: is a melanocortin receptor binding
Aspect: molecular function
Evidence codes: IBA biological aspect of ancestor; IEA electronic annotation

Genes annotated directly (2):
- ASIP (agouti signaling protein): enables, IEA
- MRAP (melanocortin 2 receptor accessory protein): enables, IBA; IEA
